2,2',4,4'-Tetrahydroxybenzophenone
Homo sapiens, DSigDB

Evidence: PubChem bioassay activity

Targets (5):
- HSPB1 (heat shock protein family B (small) member 1): Ratio Potency (uM) 47.1976 uM; Ratio Potency (uM) 51.8676 uM
- AHR (aryl hydrocarbon receptor): AhR Potency (uM) 11.7379 uM; Potency 21.6899 uM
- ESR1 (estrogen receptor 1): Potency 4.3321 uM; Potency 9.77 uM; Potency 10.9796 uM; Ratio Potency (uM) 13.8214 uM
- NR3C1 (nuclear receptor subfamily 3 group C member 1): Potency 24.5803 uM
- AR (androgen receptor): Ratio Potency (uM) 34.7206 uM
